Organism: Homo sapiens
Source: Alliance of Genome Resources disease annotations
Evidence codes: IAGP association of genotype and phenotype

Associated genes (1):
- CNTNAP2 (contactin associated protein 2): implicated, IAGP PMID:21165691

Further genes annotated to more specific terms (9):
DCDC2 DCLK1 DCLK2 DCX DNAAF4 DRD4 FOXP2 ORAI1 STIM1

Disease: reading disorder
A learning disability involing difficulty reading resulting primarily from neurological factors which affect any part of the reading process.
Identifier: DOID:13365
Synonyms: reading disorders
Parent terms: is a learning disability
Child terms with annotated genes: dyslexia (9)
